Organism: Homo sapiens
Source: ChEA3 tissue library, liver
Content: genes co-expressed with the factor in samples of this tissue

Co-expressed genes (300):
GS1-600G8.4 RP4-595K12.2 RIMKLBP1 RP11-501C14.7 CTC-448F2.6 VPS54 MTCYBP5 VDAC1P13 SPATA31D1 VCX3A AC138645.2 SPATA31B1P OR1J1 RP11-510M2.4 BNIP3P34 RP11-738O11.13 DKKL1P1 RPL5P16 SPDYE4 AC007041.2 RP11-546M4.1 AC009948.7 H1-7 AC009303.3 RP1-96H9.5
CTC-471F3.5 HOMER2P1 RPL23AP29 RPL23AP35 TAS2R39 RP11-510M2.8 CTC-559E9.9 CTA-313A17.2 RP11-50B3.1 RP11-107C10.1 IFNWP15 AC012066.1 MTCYBP29 ALDH7A1P2 RP11-589M2.1 TPT1P8 MTHFD2P6 AC013410.1 RP4-669B10.6 CTC-457E21.10 RP11-731D1.3 RP13-492C18.2 BNIP3P27 NIP7P2 OVOL3
PPATP1 CTD-2535L24.2 AC007386.3 GTF3AP5 MTND4P4 RPS20P1 TEX13B AC017028.1 RP11-109M19.4 PEG3 SPCS2P3 RP11-142I2.1 HYDIN2 CTBP2P7 CTD-3199J23.6 RP11-759A9.2 AC006960.5 MTND4P5 ENPP7P14 GLTPP1 RP3-400B16.2 HMGN1P28 DDX3P2 RP11-241F15.5 THAP12P4
CCT7P2 DGAT2L7P RP11-174O3.4 RP11-393N21.1 TTC23L RP11-530A18.1 TEX13C OR1L6 RPL21P28 HMGN1P12 RPL23AP90 RP11-109L13.5 TAC3 PMFBP1 OR2AE1 RP11-374M1.10 MTND5P6 CTAGE12P PPP2R2DP1 AC073150.6 AC008069.2 RP11-548K12.13 RP11-520B13.8 RP11-1217F2.22 RPL5P7
OR7H1P PTMAP1 UGT1A12P RP11-290L7.3 PARD3B TSGA10 PHB1P6 AC105342.1 RP11-263I1.1 MTRNR2L7 MTCO1P30 RPL7P14 AC109829.1 RP11-1E11.1 RPL12P10 VCX3B DEFB116 RP11-1084J3.3 RP11-159H10.1 GM2AP2 GPR88 SETP21 RP11-606P2.1 RP11-1217F2.19 RP4-612B18.3
RPL5P14 MTCO3P4 RP11-674I16.1 RP11-614F17.1 TTC27 RP11-1217F2.21 SEPTIN10P1 NT5C1B-RDH14 AC018892.9 RP11-792A8.1 RPS3P7 HNRNPA1P16 RPL6P2 YBX1P8 AC018442.1 AC119403.1 SPATA31D5P RPS3AP29 RP11-775L16.1 AC104058.1 CTD-2275D10.2 RP13-254B10.1 PMS1 RPS6P22 AC004945.1
RP11-433P17.1 RP5-972B16.2 MTCO1P31 AC073109.2 TMEM252 ZNF577 NKD1 RSPH6A BRD7 RLN3 HRC LL0XNC01-39B3.1 EML4 SRY POLHP1 AC006355.3 PRAMEF19 MAP4K4 ZNF300P1 CHST10 AC009977.1 SDHDP2 PSMC1P9 OR2A2 OR5AW1P
TPM3P7 SRP68P1 LRRC46 RP11-525G12.1 PERM1 IFNNP SUPT3H CNN2P6 MTCO1P1 VCX DEFB115 CCNE1 CFAP144 SPATA31H1 GAPDHP47 RP11-844P9.4 OR10A4 NCAPGP1 CTC-398G3.6 RP11-241F15.9 PRELID2P1 AC017079.3 PPIAP17 RP11-645C24.6 VTI1BP2
CTD-2007H13.1 RP11-1252D15.1 RP4-733B9.1 POLG2 RP11-1217F2.18 RP11-451O13.1 R3HDM1 CTD-2027I19.2 ZFP37 RP11-74E24.2 GPHA2 GS1-124K5.9 PTCHD4 AC004854.5 COX5BP3 MPHOSPH10 RELN LSP1P3 ATXN3L GJA1P1 CEP170P1 FIGN RP11-365D9.1 RP11-1217F2.17 GTF2IP14
ZNF705D ZNF804A TMEM221 SFPQP1 RPL35P3 CCDC172 NPM1P40 MORF4L1P5 ROCK2 BAZ2B AC097499.2 UTRN NHEJ1 HNRNPA3 TEX13D KCTD9P5 ZNF135 CLIC4P2 KRTAP20-4 KRT37 RP11-379K17.9 NKX2-5 NFAT5 ZNF607 VN1R80P
CTRL RP13-395E19.4 RBM33 RP11-798G7.4 DGKK RP11-241F15.7 WDCP DCAF17 ZNF625 OSTCP1 NT5DC2 RP11-995C19.2 SNX18P3 NANOGP4 ATP5MC1P3 ERICH3 ZNF853 RP11-168A11.4 AC016831.6 PRORSD1P RSL24D1P6 UBFD1 COL9A3 ZNF84 RP4-738P11.3
RP11-296E7.1 KATNBL1P6 KRTAP3-1 SMARCE1P6 CU104787.1 RNF8 RP11-488L18.3 AC093850.1 ATP2A1 RP11-526D8.7 SETP12 SMYD5 ZNF17 RP11-307E17.9 LCE2C ZNF233 RP11-146E13.5 AC019097.7 FMNL2 AC074141.1 CPNE1 TMEM59L MGAT4EP RP11-118N24.2 AC004980.10

Transcription factor: ZNF781 (zinc finger protein 781 (pseudogene))
